Organism: Homo sapiens
Source: Enrichr library Jensen DISEASES
Set type: genes associated with a disease
Resource: http://diseases.jensenlab.org/

Genes (338):
ABI2, AC026703, ACAN, ADAM12, ADAMTS14, ADAMTS17, ADAMTS2, ADAMTS20, ADAMTS9, ADAMTSL3, ADCY2, ADCY3, ADCY5, ADCY9, ADGRG6, ADRA2A, AHCYL2, AIF1, AKAP19, AKAP6, AMZ1, ANAPC4, ANKS1A, ANKS1B, AOC1,
ARAP1, ATAD5, BACH1, BACH2, BCDIN3D, BCHE, BCKDHB, BDNF, BICD1, BLTP3A, BMP6, C14orf39, C1GALT1, C2CD4A, CABLES1, CADM2, CAST, CCDC171, CCDC91, CCK, CD36, CDC42EP3, CDK17, CDK6, CDKAL1,
CENPO, CENPW, CEP112, CEP120, CETP, CHL1, CLSTN2, CNTN6, CNTNAP2, COBLL1, COLGALT2, CRY2, CSH1, CTNND2, CYP20A1, DCBLD1, DELEC1, DGKG, DIS3L2, DKK3, DLEU1, DNAH10, DNAJC27, DNM3, DOCK4,
DOT1L, DPYSL5, DTX1, DUSP29, DYM, EDIL3, EFEMP1, EFR3B, EPB41L1, EPHA4, EPHB1, ESR1, ETV5, ETV6, EYA2, EYA4, FABP12, FADS1, FAM174B, FAM81A, FANCL, FASTKD2, FNDC3B, FOXA2, FOXP1,
FRS2, FSTL5, FTO, FUBP3, G6PC2, GALNT10, GCK, GCKR, GDF5, GHSR, GIPR, GLIS3, GNAT2, GNPDA2, GOPC, GP2, GPATCH2, GPC6, GPRC5B, GRB10, GRHL3, GRIK1, GRM8, H2BC7, H6PD,
HAPLN1, HHIP, HMGA1, HMGA2, HNF4G, HS6ST3, HTR2A, IGF1, IGF2BP2, IGF2BP3, IGFBP4, IGFBP5, IL1RAP, ILRUN, IRX6, ITPKB, JAZF1, JMJD1C, KCNC2, KCND3, KCNE4, KCNG4, KCNH5, KCTD15, KDM2B,
KLF9, KLHL32, KLHL36, KSR2, L3MBTL3, LARGE1, LCORL, LEPR, LHPP, LHX8, LIN7C, LINC01465, LINC02869, LINC02875, LINGO2, LMO1, LMX1B, LOC619207, LOXL1, LPL, LPP, LRATD1, LRP1B, LTBP1, MAD2L2,
MADD, MAGI2, MAP2K5, MARCHF6, MC4R, MFAP2, MGAT5, MICA, MIPEP, MPZ, MRPL33, MSMO1, MTCH2, MTIF3, MTNR1B, MYCBPAP, MYO3B, NCKAP5L, NEGR1, NFATC4, NFE2L3, NKAIN2, NMUR1, NPR3, NR3C2,
NRXN3, NSUN2, NUDT3, OLFM4, OPCML, OR10J1, OR2Y1, OR4S1, PAX7, PBX1, PCDH15, PCDH17, PCDHA13, PCDHA6, PCDHAC2, PCSK1, PCSK5, PDE10A, PDGFC, PDS5B, PDX1, PEBP4, PEPD, PI16, PIGF,
PITX1, PLSCR5, PMS1, POC5, PPARG, PPARGC1B, PPM1B, PPP2R2A, PRKCQ, PRKD1, PRKG2, PROX1, PSAT1, PSMC3, PTBP2, PTPRJ, PTTG1, PXMP4, QPCTL, RABEP2, RAD23B, RAD51AP2, RANBP17, RBM19, RFT1,
RHBG, RNF223, RNGTT, RNPEP, ROPN1L, RORA, RORB, RPS14, RPS29, RPTOR, RREB1, RSPO3, RSRC1, RYBP, SCMH1, SDR16C5, SEC16B, SERPINA12, SERTAD2, SH2B1, SH3BGRL2, SIGLECL1, SIK3, SLC10A6, SLC15A5,
SLC22A4, SLC22A8, SLC2A2, SLC30A10, SLC30A8, SLC35C1, SLC39A11, SLC39A8, SLC7A10, SMAD6, SMIM23, SNX10, SNX29, SOCS2, SORBS2, SPC25, SPEF1, SPMIP9, SPRY2, SQOR, SS18, STC1, STK33, STXBP6, SUCLA2,
SULF1, SUPT3H, TAF4B, TAL2, TANK, TBC1D23, TBX15, TBXT, TCF7L2, TET2, TFAP2B, THSD7B, TLE1, TMEM212, TNNI3K, TP73, TRAK1, TRIM13, TRIM66, TSBP1, TSHR, TTC21B, UBL4B, UNC13B, VPS18,
WDR11, WDR49, ZBTB38, ZC3H4, ZDHHC21, ZFAT, ZFP64, ZMIZ1, ZNF169, ZNF367, ZNF664, ZNF804B, ZZZ3

Gene set: Acquired metabolic disease
